# cellular response to aluminum ion (GO:0071275)

Organism: Rattus norvegicus
Source: miEAA, GO Annotations indirect mature

microRNAs (1):
- rno-miR-30a-5p
